Polyarticular Juvenile Idiopathic Arthritis, Rheumatoid Factor Negative
Homo sapiens, DisGeNET, all sources

UMLS: C3890205
Class: Disease or Syndrome

Score 0.1 to 0.3 (24):
FAS, ZFP36L1, RUNX1, CCR3, IL2RA, IL2RB, IL6R, LNPEP, LTBR, PTPN2, ATXN2, STAT1, STAT4, TYK2, UBE2L3, TIMMDC1, COG6, ANKRD55, PRR5L, RMI2, LINC01104, JAZF1, CARINH, LINC02341

Score below 0.1, mostly text-mined (2):
TRBV20OR9-2, LACC1
